# glutamate metabolic process

Organism: Saccharomyces cerevisiae S288C
Source: Gene Ontology annotations
Aspect: biological process
Evidence codes: IEA electronic annotation; ISS sequence or structural similarity

The chemical reactions and pathways involving glutamate, the anion of 2-aminopentanedioic acid.

Genes annotated directly (3):
- AAT1 (aspartate transaminase AAT1): involved in, ISS
- AAT2 (aspartate transaminase AAT2): involved in, ISS
- GAD1 (glutamate decarboxylase GAD1): involved in, IEA

Further genes annotated to more specific terms (14):
- GLT1 (glutamate synthase (NADH))
- MEU1 (S-methyl-5-thioadenosine phosphorylase)
- IDP3 (isocitrate dehydrogenase (NADP(+)) IDP3)
- UGA2 (succinate-semialdehyde dehydrogenase (NAD(P)(+)))
- GDH3 (glutamate dehydrogenase (NADP(+)) GDH3)
- IDH1 (isocitrate dehydrogenase (NAD(+)) IDH1)
- GDH2 (glutamate dehydrogenase (NAD(+)))
- GDH1 (glutamate dehydrogenase (NADP(+)) GDH1)
- GLN1 (glutamate--ammonia ligase)
- UGA1 (4-aminobutyrate transaminase)
- PUT2 (1-pyrroline-5-carboxylate dehydrogenase)
- IDP2 (isocitrate dehydrogenase (NADP(+)) IDP2)
- IDP1 (isocitrate dehydrogenase (NADP(+)) IDP1)
- IDH2 (isocitrate dehydrogenase (NAD(+)) IDH2)

Identifier: GO:0006536
Synonyms: glutamate metabolism; glutamic acid metabolic process; glutamic acid metabolism
Parent terms: is a amino acid metabolic process; is a dicarboxylic acid metabolic process
Child terms with annotated genes: L-glutamate catabolic process (2); GABA shunt (3); ammonia assimilation cycle (1); L-glutamate biosynthetic process (11)
